Organism: Homo sapiens
Source: GeneSigDB
Tissue: Head and Neck Cancer
Study organism: Human
Platform: affy_HG-U95A
Source paper: PMID 14676830, Table61

Genes (18):
- BMP1 (bone morphogenetic protein 1)
- CAV2 (caveolin 2)
- CELSR1 (cadherin EGF LAG seven-pass G-type receptor 1)
- GJB3 (gap junction protein beta 3)
- IMPA2 (inositol monophosphatase 2)
- ITGB4 (integrin subunit beta 4)
- JUP (junction plakoglobin)
- KLF5 (KLF transcription factor 5)
- LAD1 (ladinin 1)
- MINK1 (misshapen like kinase 1)
- PFKP (phosphofructokinase, platelet)
- PLEC (plectin)
- RAB31 (RAB31, member RAS oncogene family)
- SFN (stratifin)
- SMTN (smoothelin)
- TRIM29 (tripartite motif containing 29)
- TTLL12 (tubulin tyrosine ligase like 12)
- TUBA4A (tubulin alpha 4a)

Signature: HeadandNeck_Cromer04_18genes
Table 6 Genes increased in no metastatic (NM) tumours 
